Cervical intraepithelial neoplasia grade 2
Homo sapiens, Enrichr library DisGeNET

Set type: genes associated with a disease
Resource: https://www.disgenet.org

Genes (41):
- CCND1 (cyclin D1)
- IMP3 (IMP U3 small nucleolar ribonucleoprotein 3)
- MTRR (5-methyltetrahydrofolate-homocysteine methyltransferase reductase)
- MGMT (O-6-methylguanine-DNA methyltransferase)
- HRAS (HRas proto-oncogene, GTPase)
- IL10 (interleukin 10)
- GATA3 (GATA binding protein 3)
- CADM1 (cell adhesion molecule 1)
- BCL2 (BCL2 apoptosis regulator)
- MAL (mal, T cell differentiation protein (MAL blood group))
- IFNA13 (interferon alpha 13)
- SULT1A1 (sulfotransferase family 1A member 1)
- PDCD4 (programmed cell death 4)
- SERPIND1 (serpin family D member 1)
- GNL3 (G protein nucleolar 3)
- CDKN2A (cyclin dependent kinase inhibitor 2A)
- MTHFR (methylenetetrahydrofolate reductase)
- FHIT (fragile histidine triad diadenosine triphosphatase)
- MTR (5-methyltetrahydrofolate-homocysteine methyltransferase)
- PSMA1 (proteasome 20S subunit alpha 1)
- MSI1 (musashi RNA binding protein 1)
- MMP2 (matrix metallopeptidase 2)
- CCNA1 (cyclin A1)
- SEC14L2 (SEC14 like lipid binding 2)
- FOXP3 (forkhead box P3)
- PYCARD (PYD and CARD domain containing)
- MIR21 (microRNA 21)
- PDXP (pyridoxal phosphatase)
- VEGFA (vascular endothelial growth factor A)
- DNMT1 (DNA methyltransferase 1)
- VIM (vimentin)
- CIP2A (cellular inhibitor of PP2A)
- RUBCNL (rubicon like autophagy enhancer)
- MIR124-2 (microRNA 124-2)
- TP53 (tumor protein p53)
- IFNG (interferon gamma)
- IFNA1 (interferon alpha 1)
- CCL2 (C-C motif chemokine ligand 2)
- ST8SIA4 (ST8 alpha-N-acetyl-neuraminide alpha-2,8-sialyltransferase 4)
- STS (steroid sulfatase)
- CYCSP38 (CYCS pseudogene 38)
